GO term: craniofacial suture morphogenesis
Species: Canis lupus familiaris
Database: Gene Ontology annotations
Description: The process in which any suture between cranial and/or facial bones is generated and organized.
Identifier: GO:0097094
Parent terms: is a anatomical structure morphogenesis; part of bone morphogenesis; part of cranial skeletal system development
Child terms with annotated genes: cranial suture morphogenesis (1)
Aspect: biological process
Evidence codes: IEA electronic annotation

Genes annotated directly (2):
- NEUROG1 (neurogenin 1): involved in, IEA
- TIFAB (TIFA inhibitor): involved in, IEA

Further genes annotated to more specific terms (1):
TWIST1
